Organism: Bos taurus
Source: Gene Ontology annotations
Aspect: biological process
Evidence codes: IEA electronic annotation; ISS sequence or structural similarity

Genes annotated directly (2):
- DCK (deoxycytidine kinase): involved in, ISS; IEA
- ENPP3 (ectonucleotide pyrophosphatase/phosphodiesterase 3): involved in, ISS

Further genes annotated to more specific terms (38):
CDADC1, CDA, CTPS1, NME3, UCKL1, TK1, CMPK1, A0ABI0P0L4, TYMS, UPP1, UPP2, CMPK2, A0ABI0NL44, UCK1, NT5C, AK3, NT5M, DPYD, NME5, RRM1, NME2, DHODH, AK9, CAD, NME6,
UPB1, CTPS2, DUT, NME1, UCK2, SHMT1, DTYMK, ENTPD5, NME4, UMPS, NME9, NME7, DCTPP1

GO term: pyrimidine nucleotide metabolic process
The chemical reactions and pathways involving a pyrimidine nucleotide, a compound consisting of nucleoside (a pyrimidine base linked to a deoxyribose or ribose sugar) esterified with a phosphate group at either the 3' or 5'-hydroxyl group of the sugar.
Identifier: GO:0006220
Synonyms: pyrimidine nucleotide metabolism
Parent terms: is a nucleotide metabolic process; is a pyrimidine-containing compound metabolic process
Child terms with annotated genes: pyrimidine nucleotide biosynthetic process (32); pyrimidine nucleotide catabolic process (10); pyrimidine ribonucleotide metabolic process (26); pyrimidine deoxyribonucleotide metabolic process (17)
